Peritubular, Testicle
Mus musculus, singleCellBase

Papers: CDK2 kinase activity is a regulator of male germ cell fate
Tissue: Testicle

Markers, PMID 31582414 (1):
Vcam1
